Organism: Schizosaccharomyces pombe
Source: PomBase single-locus phenotype annotations

Genes whose perturbation gives this phenotype (5):
- cdc12 (cytokinetic formin Cdc12): cdc12-112 (amino_acid_mutation, Not assayed or wild type, microscopy) PMID:18184749
- cdc15 (F-BAR domain protein Cdc15): cdc15-140 (unknown, Not assayed or wild type, microscopy) PMID:18184749
- cdc4 (myosin II light chain cdc4): cdc4-8 (amino_acid_mutation, Not assayed or wild type, microscopy) PMID:18184749
- scs2 (VAP family protein): scs2delta (deletion, microscopy) PMID:23041194
- scs22 (VAMP/synaptobrevin-associated protein family protein): scs22delta (deletion, microscopy) PMID:23041194

Phenotype: abnormal endoplasmic reticulum localization
A cell phenotype observed in the vegetative growth phase of the life cycle in which the localization of the endoplasmic reticulum (ER) is abnormal. In fission yeast, the ER is normally located in the cell cortex and tethered to the plasma membrane.
Identifier: FYPO:0002872
Synonyms: abnormal endoplasmic reticulum localisation; abnormal endoplasmic reticulum localization during vegetative growth; abnormal ER localization
Parent terms: is a localization phenotype during vegetative growth; is a abnormal cellular process during vegetative growth
